GO term: estrogen response element binding
Species: Homo sapiens
Database: Gene Ontology annotations
Description: Binding to an estrogen response element (ERE), a conserved sequence found in the promoters of genes whose expression is regulated in response to estrogen.
Identifier: GO:0034056
Synonyms: ERE binding
Parent terms: is a RNA polymerase II cis-regulatory region sequence-specific DNA binding
Aspect: molecular function
Evidence codes: IBA biological aspect of ancestor; IDA direct assay; IEA electronic annotation

Genes annotated directly (4):
- ESR1 (estrogen receptor 1): enables, IDA (has input CRHBP) PMID:15345745; IDA PMID:15831516; IDA PMID:17975005; IDA PMID:9841876; 2 more
- ESR2 (estrogen receptor 2): enables, IDA (has input CRHBP) PMID:15345745; IDA PMID:19126643; IDA PMID:24033289; IBA; 1 more
- ESRRG (estrogen related receptor gamma): enables, IBA; IEA
- TRIM24 (tripartite motif containing 24): enables, IDA PMID:21164480

Genes annotated directly: enables, IBA (7):
- NR3C1 (nuclear receptor subfamily 3 group C member 1)
- NR3C2 (nuclear receptor subfamily 3 group C member 2)
- NR6A1 (nuclear receptor subfamily 6 group A member 1)
- AR (androgen receptor)
- PGR (progesterone receptor)
- ESRRB (estrogen related receptor beta)
- ESRRA (estrogen related receptor alpha)
